Organism: Mus musculus
Source: miEAA, GO Annotations indirect mature

microRNAs (6):
mmu-miR-1298-5p mmu-miR-26a-5p mmu-miR-26b-5p mmu-miR-3104-3p mmu-miR-592-5p mmu-miR-669n

microRNA set: dolichyl diphosphate biosynthetic process (GO:0006489)
